# nephrotic syndrome type 24

Organism: Rattus norvegicus
Source: Rat Genome Database disease ontology annotations
Evidence codes: ISO sequence orthology

A familial nephrotic syndrome characterized by onset of proteinuria and hypoalbuminemia in early childhood, although onset in the second decade has been reported. that has material basis in homozygous or compound heterozygous mutation in the DAAM2 gene on chromosome 6p21.

Genes annotated directly (1):
- Daam2 (dishevelled associated activator of morphogenesis 2): ISO from OMIM; ISO from ClinVar PMID:25741868

Identifier: DOID:0061194
Synonyms: DAAM2-RELATED CONDITION; NPHS24
Parent terms: is a autosomal recessive disease; is a familial nephrotic syndrome
